GO term: [3-methyl-2-oxobutanoate dehydrogenase (acetyl-transferring)] kinase activity
Species: Homo sapiens
Database: Gene Ontology annotations
Description: Catalysis of the reaction: ATP + L-seryl-[3-methyl-2-oxobutanoate dehydrogenase] = ADP + H+ + O-phospho-L-seryl-[3-methyl-2-oxobutanoate dehydrogenase].
Identifier: GO:0047323
Synonyms: [3-methyl-2-oxobutanoate dehydrogenase (lipoamide)] kinase activity
Parent terms: is a protein serine/threonine kinase activity
Aspect: molecular function
Evidence codes: EXP inferred from experiment; IEA electronic annotation

Genes annotated directly (1):
- BCKDK (branched chain keto acid dehydrogenase kinase): enables, EXP PMID:24449431; EXP PMID:29779826; EXP PMID:37558654; IEA
